Organism: Gallus gallus
Source: miRDB v6.0
Method: targets predicted by MirTarget, scored from 50 to 100; a score above 80 is most likely real

Predicted targets, score 80 to 90 (2):
HIRA, HDAC8

Predicted targets, score 90 to 100 (1):
MEX3D

Transcript models since retired from RefSeq, score 80 or more (2):
XM_015282486, XM_004940362

microRNA: gga-miR-1845
